Signature: StemCell_Amundson08_18genes
Species: Homo sapiens
Database: GeneSigDB
Description: SuppTable 2. Genes discriminating n>10
Tissue: Stem Cell
Study organism: Human
Platform: Custom cDNA Array
Source paper: PMID 18199535, SuppTable21

Genes (18):
- CD40 (CD40 molecule)
- CBLB (Cbl proto-oncogene B)
- EDNRA (endothelin receptor type A)
- C1QB (complement C1q B chain)
- PSG6 (pregnancy specific beta-1-glycoprotein 6)
- XRCC1 (X-ray repair cross complementing 1)
- COL11A2 (collagen type XI alpha 2 chain)
- F11 (coagulation factor XI)
- SLC22A4 (solute carrier family 22 member 4)
- TSPAN7 (tetraspanin 7)
- AP2B1 (adaptor related protein complex 2 subunit beta 1)
- WNK2 (WNK lysine deficient protein kinase 2)
- CHGA (chromogranin A)
- CELA2A (chymotrypsin like elastase 2A)
- BDKRB2 (bradykinin receptor B2)
- CRMP1 (collapsin response mediator protein 1)
- CCL7 (C-C motif chemokine ligand 7)
- TNFSF13B (TNF superfamily member 13b)
